Organism: Homo sapiens
Source: Enrichr library Orphanet Augmented 2021
Set type: genes associated with a disease
Resource: http://www.orphadata.org/

Genes (101):
- ABTB1 (ankyrin repeat and BTB domain containing 1)
- AOAH (acyloxyacyl hydrolase)
- ARL6IP5 (ARF like GTPase 6 interacting protein 5)
- ARLN (allregulin)
- ASAH1 (N-acylsphingosine amidohydrolase 1)
- B2M (beta-2-microglobulin)
- BCL6 (BCL6 transcription repressor)
- CALCOCO1 (calcium binding and coiled-coil domain 1)
- CASP1 (caspase 1)
- CCPG1 (cell cycle progression 1)
- CD14 (CD14 molecule)
- CD300LF (CD300 molecule like family member f)
- CD4 (CD4 molecule)
- CEACAM3 (CEA cell adhesion molecule 3)
- CLEC10A (C-type lectin domain containing 10A)
- CLEC7A (C-type lectin domain containing 7A)
- CPQ (carboxypeptidase Q)
- CREBRF (CREB3 regulatory factor)
- CTBS (chitobiase)
- CTSO (cathepsin O)
- CTSS (cathepsin S)
- CX3CR1 (C-X3-C motif chemokine receptor 1)
- CXCR1 (C-X-C motif chemokine receptor 1)
- DAZAP2 (DAZ associated protein 2)
- EIF4E3 (eukaryotic translation initiation factor 4E family member 3)
- F13A1 (coagulation factor XIII A chain)
- FBXL5 (F-box and leucine rich repeat protein 5)
- FCER1G (Fc epsilon receptor Ig)
- FCGR3A (Fc gamma receptor IIIa)
- FCGR3B (Fc gamma receptor IIIb)
- FCGRT (Fc gamma receptor and transporter)
- FCRL6 (Fc receptor like 6)
- FGL2 (fibrinogen like 2)
- FPR1 (formyl peptide receptor 1)
- FYB1 (FYN binding protein 1)
- GABARAP (GABA type A receptor-associated protein)
- GBP2 (guanylate binding protein 2)
- GGTA1P
- GIMAP1 (GTPase, IMAP family member 1)
- GIMAP4 (GTPase, IMAP family member 4)
- GIMAP5 (GTPase, IMAP family member 5)
- GIMAP6 (GTPase, IMAP family member 6)
- GIMAP7 (GTPase, IMAP family member 7)
- GIMAP8 (GTPase, IMAP family member 8)
- GLIPR2 (GLI pathogenesis related 2)
- GZMA (granzyme A)
- HBP1 (HMG-box transcription factor 1)
- HECA (HECA ribonucleoprotein granule regulator)
- IFNGR1 (interferon gamma receptor 1)
- ITM2B (integral membrane protein 2B)
- JAML (junction adhesion molecule like)
- KLF3 (KLF transcription factor 3)
- LMBRD1 (LMBR1 domain containing 1)
- LPAR6 (lysophosphatidic acid receptor 6)
- LYZ (lysozyme)
- MAF (MAF bZIP transcription factor)
- MARCHF2 (membrane associated ring-CH-type finger 2)
- MNDA (myeloid cell nuclear differentiation antigen)
- MPPE1 (metallophosphoesterase 1)
- MS4A6A (membrane spanning 4-domains A6A)
- MTMR10 (myotubularin related protein 10)
- MXD1 (MAX dimerization protein 1)
- NMRK1 (nicotinamide riboside kinase 1)
- P2RY13 (purinergic receptor P2Y13)
- PBXIP1 (PBX homeobox interacting protein 1)
- PCMTD1 (protein-L-isoaspartate (D-aspartate) O-methyltransferase domain containing 1)
- PIK3IP1 (phosphoinositide-3-kinase interacting protein 1)
- PLAAT4 (phospholipase A and acyltransferase 4)
- PNRC1 (proline rich nuclear receptor coactivator 1)
- PTGDR (prostaglandin D2 receptor)
- RCBTB2 (RCC1 and BTB domain containing protein 2)
- RGS18 (regulator of G protein signaling 18)
- RNASE6 (ribonuclease A family member 6)
- RNF13 (ring finger protein 13)
- RNF130 (ring finger protein 130)
- RNF149 (ring finger protein 149)
- S100A12 (S100 calcium binding protein A12)
- S100A8 (S100 calcium binding protein A8)
- S100A9 (S100 calcium binding protein A9)
- SARAF (store-operated calcium entry associated regulatory factor)
- SAT1 (spermidine/spermine N1-acetyltransferase 1)
- SDCBP (syndecan binding protein)
- SELP (selectin P)
- SIGLEC7 (sialic acid binding Ig like lectin 7)
- SIGLEC9 (sialic acid binding Ig like lectin 9)
- SLA (Src like adaptor)
- SLC40A1 (solute carrier family 40 member 1)
- SNRK (SNF related kinase)
- SUSD6 (sushi domain containing 6)
- TLR2 (toll like receptor 2)
- TLR5 (toll like receptor 5)
- TLR8 (toll like receptor 8)
- TMBIM4 (transmembrane BAX inhibitor motif containing 4)
- TMEM59 (transmembrane protein 59)
- TMEM71 (transmembrane protein 71)
- TNFSF10 (TNF superfamily member 10)
- TYROBP (transmembrane immune signaling adaptor TYROBP)
- VSIR (V-set immunoregulatory receptor)
- YPEL2 (yippee like 2)
- YPEL3 (yippee like 3)
- YPEL5 (yippee like 5)

Gene list: ADan amyloidosis ORPHA:97346
